Organism: Homo sapiens
Source: miEAA, Published cell specific mature

microRNAs (19):
- hsa-miR-3152-5p
- hsa-miR-188-5p
- hsa-miR-887-3p
- hsa-miR-6815-5p
- hsa-miR-6756-3p
- hsa-miR-222-3p
- hsa-miR-935
- hsa-miR-216b-5p
- hsa-miR-1285-3p
- hsa-miR-5002-5p
- hsa-miR-126-5p
- hsa-miR-1914-5p
- hsa-miR-1306-5p
- hsa-miR-3200-3p
- hsa-miR-216a-3p
- hsa-miR-217-5p
- hsa-miR-3187-3p
- hsa-miR-7849-3p
- hsa-miR-139-5p

microRNA set: Endothelial cell
